# PD179651

Organism: Homo sapiens
Source: Probes & Drugs

Targets (4):
- AVPR1A (arginine vasopressin receptor 1A): biochemical pActivity 4.23
- AVPR1B (arginine vasopressin receptor 1B): biochemical pActivity 4.23
- AVPR2 (arginine vasopressin receptor 2): biochemical pActivity 4.23
- OXTR (oxytocin receptor): biochemical pActivity 6.0
